Gene set: Acetaminophen In Analgesia And Antipyresis WP5444
Species: Homo sapiens
Database: Enrichr library WikiPathways 2024 Human
Set type: genes taking part in a curated pathway
Resource: https://www.wikipathways.org/

Genes (9):
CACNA1H, FAAH, HTR1A, KCNQ2, KCNQ3, PTGS1, PTGS2, TRPA1, TRPV1
